Organism: Homo sapiens
Source: Human Phenotype Ontology gene annotations

Genes with this phenotype in their diseases (2):
- FTCD (formimidoyltransferase cyclodeaminase): Formiminoglutamic aciduria (ORPHA:51208, frequent)
- HSD17B10 (hydroxysteroid 17-beta dehydrogenase 10): HSD10 disease, neonatal type (ORPHA:391457, very frequent); HSD10 disease, infantile type (ORPHA:391428, frequent)

Phenotype: Abnormal concentration of acylcarnitine in the urine
An abnormal amount of acylcarnitine in the urine.
Identifier: HP:0500170
Parent terms: is a Abnormal urine metabolite level
